# X-linked intellectual developmental disorder 109

Organism: Homo sapiens
Source: DISEASES (Jensen lab), knowledge channel; confidence from 1 to 5

A syndromic X-linked intellectual disability characterized by mildly to moderately impaired intellectual development associated with learning difficulties, communication deficits, attention problems, hyperactivity, and autistic behavior and that has material basis in disruption of the FMR2 gene (AFF2), either by expansion of a CCG repeat in the 5-prime untranslated region or by deletion.

Genes annotated directly (1):
- AFF2 (ALF transcription elongation factor 2): confidence 5, MedlinePlus

Identifier: DOID:0080984
Synonyms: AFF2-related condition; fragile site on chromosome Xq28; fragile XE syndrome; FRAXE; FRAXE mental retardation syndrome; FRAXE syndrome
Parent terms: is a syndromic X-linked intellectual disability; is a X-linked recessive disease; is a fragile X syndrome
